# ETV7 (ETS variant transcription factor 7)

Organism: Homo sapiens
Source: ChEA3 tissue library, prostate
Content: genes co-expressed with the factor in samples of this tissue

Co-expressed genes (300):
PSMB8, TAP1, PSMB10, BATF2, NFKBIE, BATF, CXCL10, CARD11, PSME1, PSMB9, IL15RA, TRAFD1, GPX2, LAYN, B3GNT3, CAPN8, PIM1, STX11, LOXL4, IRAK2, ACHE, TBC1D22B, RTP4, UBD, ADM,
THOC6, CYP24A1, VGLL1, INPP1, IER5, TACSTD2, CXCL16, GRB7, PARP12, UBE2L6, MXD1, TRIM21, AKIRIN2, GFRA2, APOL1, APOL3, NFKB1, NHEJ1, PTGS1, AMN, HLA-B, TMEM217, NEURL3, KCND1, VNN2,
AKR1C1, DEFB1, STAT5A, CYP7B1, CLIC5, KIF25, HLA-E, PPP4R4, ALG1L1P, EVC2, LY86, APOL2, CEACAM5, SGPP2, SLC25A28, TULP2, KRT23, VAMP8, DEDD2, TMPRSS4, B4GALNT3, RHOA, WFDC2, POLB, NMB,
OSER1, SCGB3A1, RASSF5, HS3ST6, HAPLN3, ASS1, SMAD3, LYPD6B, ARRDC2, IL7, SNCG, SECTM1, OVOL1, RBP1, DYNC1I1, NECTIN4, FGD3, STK38, GALNT15, VNN1, SDCBP2, IL36R, TRAF3IP2, IFNGR2, TDRD7,
CATSPER3, GCSAM, S100A6, LYN, SERPINB1, AUP1, EBI3, PSTPIP2, OR2I1, VIP, DHRS9, OPN1SW, FOXQ1, RP4-756H11.5, AGER, TMEM43, PKD2L1, APOM, ZHX1-C8orf76, CEACAM1, AURKC, BPIFB1, TAC1, IRF2, ST3GAL4,
SLC20A2, PLSCR1, TMBIM1, STX4, LSMEM1, IFIH1, HERPUD2, CCDC146, IDO1, RAB11FIP1, GLUL, KCNK1, ADAP1, COX7A2, LURAP1L, CXCL11, ILRUN, FA2H, ABLIM2, TBP, AC125232.1, KRT19P1, NR1D1, TMCO6, GNRH1,
TNNI2, CDKN2AIP, VILL, AC008074.1, UNC5CL, ARPC4-TTLL3, TTC9, PTPRH, MBOAT1, KLHL2, TNNT3, GSTP1, AC005682.6, GPRC5A, GNA15, RARRES2, HTATIP2, PDCD1, XXBAC-BPG246D15.9, BRF2, TMEM176B, MYZAP, COP1, RP11-314N13.10, KCNIP1,
TRIM63, PCGF1, CD83, RTN2, PIK3IP1, OPTN, SOX7, C3orf52, SPINK4, SQSTM1, TM4SF1, GABRR2, TTLL4, HAND1, TRIP10, KLK10, SESTD1, HLA-A, NKX1-2, FOXN1, CEACAM6, PLAAT4, TNFRSF21, TM2D2, UBE2B,
WDR49, HSD11B1, MYO5B, NFKBIA, ZCWPW1, RAPGEFL1, TNFAIP2, TLR3, OAS3, ZFAND2A, PLEKHG6, KPNA7, KRT83, CHCHD6, ZBTB49, KRTAP3-1, MTMR14, DUSP5, KLF5, GLRX, PDLIM4, IL1R2, PPP1R21, FABP4, RP1-302G2.5,
NUBP1, EGFL6, IST1, UBALD2, AC002985.3, SYN1, RELB, DUOXA1, CIDEA, GPSM3, GALNT5, HAS1, AC010733.5, RP3-369A17.6, VASP, IFNGR1, CASR, EVPLL, HCG4P11, ELF3, CRB2, CD14, CHURC1-FNTB, TNIP1, CCNI2,
DUSP10, RHOXF1, PSD, SGF29, TSKS, DEFB124, OAS1, CES5A, TRPV4, CST6, TRIM47, FOLR2, MAP6D1, PLIN2, CTD-2026G22.1, HLA-H, AOAH, SMIM3, CRABP2, SDCBP, CTD-2587H24.4, B3GNT7, GALNT14, LGALS12, VPS37D,
CUTC, PLEKHA4, PGAP4, SEL1L2, RP11-578F21.6, XPNPEP2, SLC39A12, INPP5D, MROH2A, HELQ, AKR1C2, GBP2, EDAR, BTBD16, DOK2, TOR1B, RNF19B, INTS9, HSPA6, TREM2, DDX47, AFAP1L1, ZSCAN12P1, MMP7, NCCRP1
